Organism: Homo sapiens
Source: Harmonizome

PMC2687355__F7: EGR1, ELK1, MAL
  The signaling pathway MyD88 ‡’ p38 ‡’ EGR-1/AP-1 is essential for GBS-induced transcriptional activation of TNF (Pathway Figure Optical Character Recognition, )
PMC153558__F3: BMP4, BMP7, SMAD1, SMAD5
  Model of the maternal Radar signaling pathway mediating early steps of dorsoventral axis formation (Pathway Figure Optical Character Recognition, )
PMC317073__F7: BID, FADD, TRADD, TRAF2
  Regulation of TNF-R1signaling pathways during apoptosis (Pathway Figure Optical Character Recognition, )
PMC2860204__F3: BID, FADD, FAS
  Intrinsic and extrinsic apoptotic pathways (Pathway Figure Optical Character Recognition, )
PMC3115901__F4: CERS5, CERS6, CES1, FFAR1, GCLC, SPTLC3
  The core biochemical network of the ceramide/sphingosine-1-phosphate rheostat (Pathway Figure Optical Character Recognition, )
PMC3116598__F1: ERBB2, MTOR, MYC
  p21-activated kinases in Erbb2-positive breast cancer. (Pathway Figure Optical Character Recognition, )
PMC2597498__F2: MTOR, RHEB, RICTOR, TSC2
  TORrid affairs of viruses: effects of mammalian DNA viruses on the PI3K-Akt-mTOR signalling pathway (Pathway Figure Optical Character Recognition, )
PMC2531163__S3: APC, MYC, SMO, SUFU
  Developmental signaling pathways (Pathway Figure Optical Character Recognition, )
PMC138723__F1: ATM, ATR, BAX
  Simplified model of some of the components of p53 signalling (Pathway Figure Optical Character Recognition, )
PMC2731131__F10: BID, CAT, FADD, MYD88, TLR4
  Schematic summary of LPS-triggered programmed cell death in human endothelial cells (Pathway Figure Optical Character Recognition, )
PMC2702844__F2: BCL2, RHEB, TSC1, TSC2
  Cell biology of autophagy in metazoans: a developing story (Pathway Figure Optical Character Recognition, )
PMC3109273__F1: BAX, BNIP3, SDHA, XIAP
  Host cell death pathways targeted by L (Pathway Figure Optical Character Recognition, )
PMC3103347__F7: IFNG, SCGB3A2, SMAD2, SMAD7, STAT1
  Schematic diagram for the SCGB3A2-induced inhibition of the TGFB signaling pathway (Pathway Figure Optical Character Recognition, )
PMC1564204__F6: PC, SOD1, SOD2
  Schematic pathway of lipid turnover induced by Pi stress (Pathway Figure Optical Character Recognition, )
PMC2807212__F3: FRS2, GRB2, SMAD4, SMAD6, SMAD7
  TGFB superfamily and FGF signaling pathways (Pathway Figure Optical Character Recognition, )
PMC2677061__F1: GDNF, GFRA1, GFRA3, NGF, RET
  Postnatal Roles of GDNF Family Members in Nociceptors Plasticity. (Pathway Figure Optical Character Recognition, )
PMC3082499__F2: BID, DAXX, FADD, FAS, TNF, TRADD
  Mediators of the extrinsic pathway of PCD by Fas and TNFR-1 signaling (Pathway Figure Optical Character Recognition, )
PMC2999593__F1: ALAD, CPO, UROD, UROS
  Heme Biosynthetic Pathway (Pathway Figure Optical Character Recognition, )
PMC2211462__F3: DCT, OCA2, TYR
  Tyrosinase (TYR) and Tyrosinase-related protein 1 (TYRP1) processing and the melanin biosynthetic pathway in the melanocyte and in the melanosome, respectively (Pathway Figure Optical Character Recognition, )
PMC2148057__F6: ALDOC, PC, PGD, PRLR, TKT
  Sugar metabolism pathways in MCF-7 and ZR75-1 cells profiled by GenMAPP (Pathway Figure Optical Character Recognition, )
PMC3060774__F3: BPTF, CHD1, MBD3, NANOG, SOX2
  Chromatin remodelling during development (Pathway Figure Optical Character Recognition, )
PMC3189826__F1: CDH1, CRK, CSK, ERBB2, SRC
  p130Cas and p140Cap signalling involved in migration and invasion (Pathway Figure Optical Character Recognition, )
PMC3205057__F6: BAD, CASP3, FADD, FAS, TRADD
  Influence of miR-300 on apoptosis pathway (Pathway Figure Optical Character Recognition, )
PMC3078523__F2: BAD, BAX, BID
  Heme Oxygenase-1, a Critical Arbitrator of Cell Death Pathways in Lung Injury and Disease (Pathway Figure Optical Character Recognition, )
PMC3007169__F1: GLI1, GLI2, SMO
  Arsenic: a potentially useful poison for Hedgehog-driven cancers (Pathway Figure Optical Character Recognition, )
PMC2435380__F1: BHMT, CBS, GNMT, MTHFR
  Methionine metabolic pathway (Pathway Figure Optical Character Recognition, )
PMC2690394__F2: GRB2, MDM2, PTEN
  Molecular targets of natural chemopreventive agents (Pathway Figure Optical Character Recognition, )
PMC2955995__F1: NOTCH1, NOTCH2, NOTCH3, NOTCH4
  Targeting Notch signaling pathway to overcome drug-resistance for cancer therapy (Pathway Figure Optical Character Recognition, )
PMC1479092__F1: ATF1, ATF2, ELK1, JUN, JUNB, TF
  The mitochondrial generated ROS-mediated activation of the p38 MAPK stress response pathway (Pathway Figure Optical Character Recognition, )
PMC3209350__F1: GPX1, RHEB, TSC1, TSC2
  Synthesis, utilization, and regeneration of glutathione and regulation of mTORC1 activity (Pathway Figure Optical Character Recognition, )

Collection: PFOCR Pathway Figure Associations 2023
